Ligases (LIG)
Drosophila melanogaster, FlyBase gene groups

Identifier: FBgg0000801
Parent terms: subgroup of Enzymes (ENZ)
Child terms with annotated genes: Phosphoric ester ligases (PELIG) (5); Carbon-sulfur ligases (CSLIG) (40); Mitochondrial complex v - atp synthases (MCV-ATPS) (3); Carbon-nitrogen ligases (CNLIG) (39); Carbon-oxygen ligases (COLIG) (38); Carbon-carbon ligases (CCLIG) (4)

Phosphoric ester ligases (PELIG) (5):
Rtca, DNAlig1, DNAlig4, RtcB, DNAlig3

Carbon-sulfur ligases (CSLIG) (40):
Acsl bgm APP-BP1 hll Taf1 Uba5 CG4830 CG5568 Acsx2 Aos1 CG4563 CG3961 Scsalpha2 CG8834 Fatp3 Uba3 ScsbetaA Acsx4 pdgy Fatp1 Acsx3 Aasdh Uba1 CG6432 Fatp2
Acsf2 CG18586 CG17999 Uba2 Acsx1L DIP2 ScsbetaG Acsx1R Atg7 Acsf3 CG6178 Uba4 Scsalpha1 AcCoAS CG9993

Mitochondrial complex v - atp synthases (MCV-ATPS) (3):
ATPsynbetaL, ATPsynbeta, blw

Carbon-nitrogen ligases (CNLIG) (39):
- TTLL6A (Tubulin tyrosine ligase-like 6A)
- TTLL15 (Tubulin tyrosine ligase-like 15)
- GatA (Glutamyl-tRNA amidotransferase, subunit A)
- e (ebony)
- Gss2 (Glutathione synthetase 2)
- Gs2 (Glutamine synthetase 2)
- TTLL3A (Tubulin tyrosine ligase-like 3A)
- Ctps (CTP synthase)
- Mthfs (Methenyltetrahydrofolate synthetase)
- TTLL1B (Tubulin tyrosine ligase-like 1B)
- TTLL12 (Tubulin tyrosine ligase-like 12)
- Gclc (Glutamate-cysteine ligase catalytic subunit)
- GatB (Glutamyl-tRNA amidotransferase, subunit B)
- Gart (GART trifunctional enzyme)
- TTLL4A (Tubulin tyrosine ligase-like 4A)
- Fpgs1 (Folylpolyglutamate synthase 1)
- Fpgs2 (Folylpolyglutamate synthase 2)
- TTLL3B (Tubulin tyrosine ligase-like 3B)
- bur (burgundy)
- Paics (PAICS bifunctional enzyme)
- TTLL5 (Tubulin tyrosine ligase-like 5)
- TTLL6B (Tubulin tyrosine ligase-like 6B)
- Adss (Adenylosuccinate synthetase)
- Ass (Argininosuccinate synthase)
- Pfas (Phosphoribosylformylglycinamidine synthase)
- AsnS (Asparagine synthetase)
- TTLL4B (Tubulin tyrosine ligase-like 4B)
- Naprt (Nicotinate phosphoribosyltransferase)
- Gs1 (Glutamine synthetase 1)
- CG17486 (uncharacterized protein)
- Hcs (Holocarboxylase synthetase)
- r (rudimentary)
- Gss1 (Glutathione synthetase 1)
- pug (pugilist)
- Ppcs (Phosphopantothenoylcysteine synthetase)
- Nadsyn (NAD synthetase)
- CG1578 (uncharacterized protein)
- ACC (Acetyl-CoA carboxylase)
- TTLL1A (Tubulin tyrosine ligase-like 1A)

Carbon-oxygen ligases (COLIG) (38):
ThrRS, MetRS-m, ArgRS-m, ProRS-m, PheRS-m, CysRS-m, CG10802, TyrRS-m, LeuRS, LeuRS-m, ValRS-m, MetRS, ValRS, GlyRS, TrpRS-m, HisRS, CG8097, IleRS, beta-PheRS, alpha-PheRS, AspRS, ArgRS, GluRS-m, TrpRS, IleRS-m,
SerRS, AsnRS-m, Slimp, SerRS-m, AsnRS, CysRS, LysRS, AspRS-m, GlnRS, AlaRS, TyrRS, GluProRS, AlaRS-m

Carbon-carbon ligases (CCLIG) (4):
- ACC (Acetyl-CoA carboxylase)
- Mccc1 (Methylcrotonoyl-CoA carboxylase 1)
- Mccc2 (Methylcrotonoyl-CoA carboxylase 2)
- PCB (Pyruvate carboxylase)
